spermatogenic failure 50
Homo sapiens, Alliance of Genome Resources disease annotations

A spermatogenic failure that is characterized by azoospermia resulting from meiotic arrest at prophase I that has material basis in homozygous or compound heterozygous mutation in the XRCC2 gene on chromosome 7q36.1.

Identifier: DOID:0112272
Synonyms: SPGF50
Parent terms: is a autosomal recessive disease; is a spermatogenic failure; is a azoospermia
Evidence codes: IAGP association of genotype and phenotype

Associated genes (1):
- XRCC2 (X-ray repair cross complementing 2): implicated, IAGP
